Organism: Homo sapiens
Source: ChEA3, literature ChIP-seq library
Content: genes bound by the factor in one published ChIP-seq study

Putative targets (2768):
AAAS, AAGAB, AARS1, ABCA17P, ABCA3, ABCB10, ABCB9, ABCC4, ABCD3, ABHD13, ABHD17C, ABHD2, ABHD4, ABI1, ABRAXAS2, ABTB3, ACAD8, ACADM, ACAT1, ACBD5, ACBD6, ACBD7, ACD, ACER3, ACIN1,
ACOT4, ACOT7, ACP2, ACSF3, ACTA2, ACTN3, ACTR1A, ACTR6, ACYP1, ADAM10, ADAM12, ADAM15, ADAM8, ADARB2, ADAT1, ADCK1, ADCY9, ADD3, ADGRB2, ADGRL2, ADIPOR1, ADK, ADM, ADO, ADORA2B,
ADPGK, ADPRS, ADRB1, ADSS2, AEN, AFG2B, AFG3L1P, AGL, AGO1, AGO3, AGTRAP, AHCYL1, AHDC1, AHNAK, AIDA, AIFM2, AIP, AK2, AK3, AK7, AKAP10, AKAP11, AKAP13, AKAP5, AKIRIN1,
AKR1A1, AKR7A2, AKTIP, ALDH18A1, ALDH2, ALDH3A2, ALDOA, ALG10, ALG10B, ALG11, ALG5, ALG6, ALG8, ALG9, ALKBH5, ALKBH8, ALOX5, ALOXE3, AMDHD1, AMDHD2, AMER2, AMFR, AMN, AMN1, ANAPC5,
ANG, ANGEL1, ANGEL2, ANGPTL5, ANKFY1, ANKLE2, ANKRD10, ANKRD13A, ANKRD13C, ANKRD13C-DT, ANKRD13D, ANKRD16, ANKRD26, ANKRD49, ANKRD52, ANKS3, ANO6, ANP32E, ANTKMT, ANXA2, AP2A2, AP3S2, AP4B1, AP4E1, APAF1,
APBB1IP, APEX1, APH1A, API5, APIP, APLP2, APOA1, APOLD1, APRT, AQP11, AQP6, ARF1, ARF6, ARFGAP2, ARG2, ARGLU1, ARHGAP11A, ARHGAP11B, ARHGAP17, ARHGAP19, ARHGAP21, ARHGEF11, ARHGEF12, ARHGEF17, ARHGEF7,
ARID1A, ARID2, ARID3B, ARID5B, ARIH1, ARL1, ARL2, ARL2BP, ARL3, ARL5B, ARL6IP1, ARL6IP4, ARNT2, ARPC5, ARPP19, ARRB1, ARRB2, ARV1, ASAH2B, ASCC1, ASCL1, ASCL2, ASIC1, ASPHD1, ASPM,
ASRGL1, ATAD3A, ATAD3B, ATE1, ATF1, ATF7IP, ATG13, ATG16L2, ATG2A, ATG2B, ATL1, ATL3, ATM, ATOH7, ATOSA, ATP10A, ATP11A, ATP13A2, ATP1A1, ATP1B1, ATP23, ATP2A1, ATP2A2, ATP2A3, ATP5F1B,
ATP5F1C, ATP6V0A2, ATP6V0B, ATP6V0D1, ATP7B, ATP8B2, ATPAF1, ATPAF2, ATRNL1, ATXN2, ATXN2L, ATXN7L2, AURKAIP1, AURKB, AVEN, AVPI1, B3GALNT2, B3GALT6, B3GAT3, B3GLCT, B3GNT2, B4GALNT1, B4GALT2, BAD, BAG5,
BAIAP3, BAMBI, BANP, BAZ1A, BBIP1, BCAR1, BCAR3, BCAR4, BCDIN3D, BCKDK, BCL10, BCL2L10, BCL7A, BCL7C, BET1L, BICD1, BICDL1, BIRC2, BIRC3, BIVM, BLM, BLNK, BLOC1S1, BLOC1S2, BLTP2,
BMAL1, BMAL2, BMF, BMP4, BMPR1A, BNIP2, BNIP3, BOLA1, BORCS5, BRCA2, BRD7, BRF1, BRI3BP, BRMS1, BTAF1, BTBD1, BTBD10, BTBD6, BTBD7, BTG1, BTRC, BUB1B, BUB3, BUD13, C1QBP,
C2CD3, C2CD5, CAB39L, CACHD1, CACNA1E, CACNB2, CACYBP, CALHM2, CALM1, CAMK1D, CAMKK1, CAMKK2, CAMTA1, CAND1, CAP1, CAPRIN1, CAPRIN2, CAPZA1, CARHSP1, CARMIL3, CARS1, CASP7, CATSPER2P1, CBFB, CBL,
CBX5, CCAR1, CCDC122, CCDC15, CCDC163, CCDC18, CCDC34, CCDC38, CCDC59, CCDC6, CCDC7, CCDC77, CCDC82, CCDC83, CCDC85B, CCDC87, CCDC88C, CCDC90B, CCDC92, CCNB2, CCND2, CCNDBP1, CCNF, CCNJ, CCNK,
CCNL2, CCNT1, CCNY, CCP110, CCPG1, CCS, CCSER2, CCT2, CCT3, CD1D, CD2BP2, CD46, CD55, CD58, CD59, CD63, CDAN1, CDC14A, CDC16, CDC20, CDC42BPB, CDC42EP2, CDC42SE1, CDC50B, CDC7,
CDC73, CDCA3, CDCA4, CDCA5, CDCA8, CDH5, CDK1, CDK10, CDK11A, CDK11B, CDK17, CDK2, CDK2AP2, CDK4, CDKN1B, CDKN1C, CDKN2C, CDKN3, CDNF, CDR2, CDT1, CELF1, CEMP1, CENATAC, CENPBD1P,
CENPF, CENPL, CENPN, CENPS, CENPT, CENPV, CEP126, CEP152, CEP290, CEP295, CEP55, CEP57, CEP83, CEP85, CEPT1, CERS2, CERS5, CFAP57, CFAP58, CFDP1, CFL1, CFL2, CGRRF1, CH25H, CHAC1,
CHAMP1, CHAT, CHCHD1, CHD1L, CHD4, CHD8, CHD9, CHEK1, CHFR, CHID1, CHKA, CHMP1A, CHMP4A, CHORDC1, CHP1, CHPT1, CHRNA5, CHST11, CHST6, CHSY1, CHTF18, CHTF8, CIAO2A, CIAO3, CIB2,
CIDEB, CINP, CIPC, CISD1, CIT, CITED4, CKAP2, CKAP4, CKAP5, CKB, CKLF, CKS1B, CLCC1, CLCN7, CLCNKB, CLEC16A, CLIP1, CLK3, CLN5, CLN6, CLP1, CLPB, CLSPN, CLUH, CLYBL,
CMIP, CMPK1, CMTM4, CNEP1R1, CNIH1, CNN3, CNNM2, CNOT1, CNOT2, CNPY2, CNTNAP4, CNTROB, COA4, COCH, COG2, COG4, COG8, COL16A1, COMMD3, COMMD4, COMTD1, COP1, COPB1, COPS3, COPS7A,
COQ10A, COQ6, COQ7, COQ8A, CORO1B, CORO1C, CORO7, COTL1, COX10, COX15, COX20, COX4I1, COX5A, COX8A, COXFA4L2, CPAP, CPEB3, CPNE2, CPNE7, CPNE8, CPPED1, CPSF2, CPSF6, CPSF7, CPT2,
CPTP, CR1L, CRACR2B, CRAMP1, CREB3L4, CREBBP, CREBZF, CREG1, CREM, CRIP1, CRK, CROCC, CRY1, CRYL1, CSDE1, CSGALNACT2, CSMD2, CSRNP2, CSRP1, CSRP2, CSTF2T, CSTF3, CTBP2, CTCF, CTDNEP1,
CTDSPL2, CTF2P, CTH, CTNS, CTPS1, CTSC, CTSD, CUEDC2, CUL4A, CUL5, CUTC, CWC15, CWF19L1, CYB561A3, CYB5D1, CYB5R2, CYB5R5, CYLD, CYP27B1, CYP2R1, CYP46A1, DAP3, DAPK2, DARS2, DBIL5P,
DBNDD1, DCAF11, DCAF4, DCAF5, DCAF6, DCAF8, DCDC1, DCLRE1A, DCLRE1B, DCLRE1C, DCTN5, DCUN1D2, DCUN1D3, DCUN1D5, DDAH1, DDB1, DDB2, DDHD1, DDI2, DDIT4, DDOST, DDX10, DDX11, DDX12P, DDX19A,
DDX19B, DDX20, DDX21, DDX23, DDX24, DDX50, DDX51, DDX54, DDX55, DDX59, DDX6, DEAF1, DECR2, DEGS1, DENND10, DENND10P1, DENND1B, DENND2B, DENND2C, DENND5A, DENR, DEPDC1, DEPDC4, DERA, DERL2,
DESI2, DEXI, DFFA, DGAT2, DHCR24, DHCR7, DHDDS, DHODH, DHRS1, DHRS12, DHRS13, DHRS7, DHRS7B, DHTKD1, DHX38, DHX9, DIABLO, DIAPH3, DICER1, DICER1-AS1, DIPK1A, DIS3L, DISP3, DLEU1, DLEU2,
DLG5, DLGAP5, DLST, DMAC2L, DMAP1, DMXL2, DNA2, DNAAF1, DNAH10, DNAH3, DNAI4, DNAJA2, DNAJA3, DNAJB12, DNAJC1, DNAJC11, DNAJC17, DNAJC24, DNAJC3, DNAJC6, DNAJC9, DNM1L, DNMBP, DNTTIP2, DOCK7,
DOCK9, DPF2, DPH5, DPH6, DPP3, DPYD, DR1, DRAM1, DRAM2, DRAP1, DRC10, DRC4, DRC8, DRG2, DTL, DTWD1, DUSP12, DUSP16, DUSP23, DUSP5, DUT, DVL1, DVL2, DYNC1H1, DYNC1LI2,
DYNLL1, DYNLRB2, DYRK2, DYRK3, E2F2, E2F7, E2F8, E4F1, EARS2, EBF3, EBNA1BP2, ECD, ECE1, ECHDC2, ECHS1, ECI1, EDARADD, EDC3, EDC4, EEA1, EED, EEF1AKMT1, EEF1AKMT2, EEF1G, EEF2K,
EFCAB14, EFCAB7, EFHD2, EFNB2, EGLN3, EGR2, EHD1, EHD4, EI24, EID1, EID3, EIF2B1, EIF2B2, EIF2D, EIF3A, EIF3F, EIF3J, EIF3M, EIF4B, EIF4EBP2, EIF4G2, EIF4G3, EIF5, ELAC2, ELAPOR1,
ELK3, ELK4, ELL3, ELOA, ELOB, ELOVL1, EMC1, EMC6, EMC8, EMC9, EME2, EML1, EML5, ENAH, ENDOD1, ENO1, ENO2, ENO3, ENOX1, ENTPD7, EP400, EPC1, EPS8, ERC1, ERCC5,
ERH, ERI2, ERI3, ERLIN1, ERMAP, ERO1A, ERO1B, ERP29, ERRFI1, ESD, ESPL1, ESPN, ESRRA, ESYT1, ETFA, ETNK1, ETV3, EVA1B, EXD1, EXO1, EXO5, EXOC5, EXOC6, EXOC8, EXOSC1,
EXOSC10, EXOSC6, EXOSC8, EXPH5, F2, FADD, FADS1, FADS2, FADS3, FAF1, FAH, FAHD1, FAM111A, FAM111B, FAM149B1, FAM161B, FAM168A, FAM174B, FAM20B, FAM234A, FAM24B, FAM53B, FAM76A, FAM76B, FAM78B,
FAM81A, FAN1, FANCA, FANCF, FANCI, FANCM, FANK1, FAR1, FAS, FBH1, FBN1, FBXL14, FBXL15, FBXL19, FBXL19-AS1, FBXL3, FBXL8, FBXL9P, FBXO21, FBXO22, FBXO28, FBXO31, FBXO33, FBXO34, FBXO42,
FBXW4, FBXW8, FCHSD2, FCSK, FDPS, FDX1, FEM1B, FEN1, FGD6, FGF9, FGFBP3, FGFR1OP2, FGGY, FGR, FH, FHIP1B, FHIP2A, FHOD1, FIBP, FICD, FJX1, FKBP2, FKBP3, FKBP4, FLAD1,
FLI1, FLII, FLOT2, FLVCR1, FLVCR2, FLYWCH1, FLYWCH2, FMNL3, FNBP1L, FNDC3A, FNDC5, FNTB, FOS, FOSL1, FOXD2, FOXF1, FOXG1, FOXM1, FOXN3, FOXN4, FOXO1, FOXRED1, FRAT1, FRAT2, FRMD8,
FSIP1, FTH1, FUS, FUT4, FUT8, FXR2, G2E3, GAB2, GABARAP, GABARAPL2, GABPB1, GABPB2, GADD45A, GALC, GALE, GALNS, GALNT18, GALNT2, GALNT4, GAN, GANAB, GAPDH, GAS2L3, GATC, GATD1,
GATM, GBA1, GBA1LP, GBP3, GBP7, GCH1, GCHFR, GCLM, GCOM1, GCSH, GDE1, GDF3, GDI2, GDPD5, GEMIN4, GFER, GFI1, GFOD3P, GGA2, GINS2, GINS3, GJA3, GLB1L3, GLCE, GLG1,
GLIPR1L2, GLMN, GLOD4, GLRX2, GLRX3, GLRX5, GLS2, GLTP, GLTPD2, GLUD1, GLUL, GLYR1, GMEB1, GNB1, GNB5, GNG5, GNL2, GNPAT, GNPNAT1, GNPTG, GNS, GOLGA8B, GOLT1B, GON4L, GPAM,
GPHN, GPN2, GPN3, GPR135, GPR137, GPR137C, GPR157, GPR158, GPR180, GPR3, GPR68, GPR88, GPSM2, GPT2, GRHL3, GRID1, GRIN2A, GRK2, GRK5, GSE1, GSPT1, GSTO1, GSTO2, GSTP1, GSTZ1,
GTF2A1, GTF2F2, GTF2H1, GTF2H3, GTF3A, GTPBP4, GXYLT1, H2AC20, H2AJ, H2AX, H2BC21, H3-3A, H6PD, HACD3, HAGH, HARBI1, HAS3, HASPIN, HAUS2, HCFC1R1, HCFC2, HCN3, HDAC1, HDDC3, HDGF,
HECTD1, HECTD2, HECTD3, HELLS, HERC1, HERPUD1, HEXA, HFM1, HHAT, HHEX, HIC1, HIF1A, HIPK1, HIPK3, HIRIP3, HMBS, HMG20A, HMGB1, HMGN2, HMOX2, HMX2, HMX3, HNRNPA1, HNRNPA1L2, HNRNPF,
HNRNPH3, HNRNPR, HNRNPU, HNRNPUL2, HOXC4, HOXC5, HOXC6, HOXC8, HP1BP3, HPDL, HPS1, HPS5, HRAS, HRK, HS2ST1, HS3ST3B1, HSDL1, HSF4, HSP90AA1, HSP90B1, HSPA14, HSPA2, HSPA6, HSPA7, HSPA8,
HYLS1, IARS2, ICE2, ICMT, ID3, IDE, IDH2, IDH3A, IDI1, IER5, IFI27L1, IFIT5, IFNLR1, IFT25, IFT38, IGF1R, IGHMBP2, IKBIP, IL10RA, IL4R, ILK, IMP3, INCENP, INF2, ING1,
INO80E, INPP5A, INPP5F, INPP5K, INSM2, INSRR, INTS11, INTS4, INTS5, INTS6, INTS7, IPMK, IPO13, IPO4, IPO5, IPO7, IPO9, IQCC, IQCH, IQCK, IQGAP3, IRAK3, IRAK4, IREB2, IRF2BP2,
IRF7, IRF8, ISCA2, ISCU, ISG20L2, ISL2, ISLR2, IST1, ITFG1, ITFG2, ITGA11, ITGB3BP, ITPK1, ITPKA, ITPKB, ITPR2, IVNS1ABP, JDP2, JMJD1C, JMJD4, JMJD8, JPT2, JRKL, JUN, KARS1,
KAT6B, KAT8, KATNAL1, KAZALD1, KAZN, KBTBD4, KBTBD7, KCNA1, KCNA3, KCNAB2, KCNC4, KCNH1, KCNK13, KCNMA1, KCNMB4, KCNQ1OT1, KCTD12, KCTD13, KCTD3, KDM1A, KDM2A, KDM4D, KHDC4, KHDRBS1, KIAA0319L,
KIAA0513, KIAA0753, KIF11, KIF14, KIF17, KIF18A, KIF1B, KIF20B, KIF21A, KIF21B, KIF23, KIF26B, KIF2C, KIF5A, KIF5B, KIFAP3, KIFBP, KIN, KITLG, KLC1, KLC2, KLF13, KLF5, KLF6, KLHDC1,
KLHDC2, KLHDC4, KLHL12, KLHL17, KLHL21, KLHL25, KLHL42, KMT2A, KMT5A, KMT5B, KNL1, KNTC1, KPNA3, KRABD5, KRAS, KRTCAP2, KTN1, KYAT3, L2HGDH, LAG3, LAMC1, LAMP1, LAMTOR2, LAMTOR5, LATS2,
LBR, LCMT2, LCOR, LDAF1, LDB1, LDHA, LDHB, LDLRAP1, LEMD3, LEPR, LEPROT, LETMD1, LGALS3, LGMN, LHPP, LHX4, LIG4, LIN9, LITAF, LLPH, LMO4, LNX2, LOH12CR2, LPCAT3, LPGAT1,
LRCH1, LRFN4, LRP4, LRP8, LRR1, LRRC20, LRRC27, LRRC40, LRRC41, LRRC42, LRRC47, LRRC49, LRRC56, LRRC57, LRRC8B, LRRC8C, LRRC8D, LRRK1, LRRK2, LRTOMT, LTB4R, LTB4R2, LTO1, LUC7L, LYPLAL1,
LYRM1, LYSMD4, M6PR, MACO1, MAD2L2, MAGI3, MAGOH, MAGOHB, MALAT1, MAN1A2, MAN2A2, MAN2C1, MANEAL, MANSC1, MAP2K1, MAP2K5, MAP3K12, MAP3K6, MAP3K8, MAP3K9, MAP4K5, MAP6, MAP7D1, MAPDA, MAPK1IP1L,
MAPK6, MAPK7, MAPK8IP3, MAPKAPK2, MAPKAPK5, MAPKBP1, MARCKSL1, MARF1, MARK3, MAST2, MASTL, MATCAP1, MAX, MAZ, MC1R, MCAM, MCL1, MCM10, MCOLN3, MDM2, MDM4, MED4, MED9, MEF2A, MEF2D,
MEIS2, MESP1, MESP2, METAP2, METRN, METTL13, METTL15, METTL3, METTL9, MEX3B, MFAP1, MFN2, MFSD2A, MGA, MGAT2, MGMT, MGRN1, MGST3, MIB2, MICU2, MIEF2, MIER1, MINDY1, MINDY2, MINK1,
MINPP1, MIPEP, MIS12, MIXL1, MKI67, MLEC, MLH3, MLKL, MLLT10, MLLT11, MLST8, MLXIP, MMAB, MMACHC, MMP15, MMS19, MNAT1, MNS1, MNT, MOAP1, MOB2, MON1B, MORF4L1, MORN1, MOV10,
MPC2, MPDU1, MPHOSPH6, MPHOSPH8, MRE11, MRM3, MRPL11, MRPL16, MRPL17, MRPL20, MRPL21, MRPL23, MRPL37, MRPL43, MRPL46, MRPL51, MRPL57, MRPS11, MRPS21, MRPS34, MRPS35, MRTO4, MSRB1, MSTO1, MSTO2P,
MT2A, MTA1, MTA2, MTCH2, MTERF2, MTF2, MTFMT, MTFR1L, MTG1, MTHFD1, MTHFS, MTHFSD, MTMR10, MTMR6, MTPAP, MTR, MUC1, MUS81, MUTYH, MVD, MVK, MXI1, MYBBP1A, MYCBP, MYCL,
MYEF2, MYF6, MYH10, MYL6, MYO1C, MYO1E, MYO3A, MYO5A, MYO9A, MYOD1, N4BP1, N4BP2L1, NAA16, NAA38, NAA40, NABP2, NADK, NADSYN1, NAE1, NAGPA, NANOG, NANOS1, NAP1L1, NAP1L4, NASP,
NATD1, NAV2, NAXE, NBPF1, NBPF3, NCAM1, NCAPD2, NCAPD3, NCDN, NCKAP5L, NCOA4, NCOR1, NDC1, NDE1, NDEL1, NDFIP2, NDST2, NDUFA12, NDUFAF1, NDUFB1, NDUFB10, NDUFC2, NDUFS3, NDUFV1, NECAP2,
NECTIN1, NEDD1, NEDD4, NEK2, NEK3, NEK8, NEK9, NEMP1, NENF, NET1, NETO2, NEURL1, NEURL4, NEUROG3, NFAT5, NFATC2IP, NFKB2, NFKBIA, NFYB, NFYC, NGB, NGDN, NGRN, NHLRC2, NHLRC3,
NIBAN1, NID1, NIN, NIP7, NIPA1, NIPA2, NIT1, NLRC5, NLRP10, NLRP14, NLRP6, NMB, NME3, NMRAL1, NOB1, NOC2L, NOC3L, NOC4L, NOL9, NOLC1, NOTCH2NLA, NPAT, NPC2, NPHP4, NQO1,
NR1H3, NR2C1, NR2F2, NRAS, NRBF2, NRGN, NRXN2, NRXN3, NSL1, NSMCE3, NSMCE4A, NSUN6, NT5C2, NT5M, NTAN1, NTHL1, NTN3, NTRK1, NUBP1, NUBP2, NUCB2, NUCKS1, NUDC, NUDT15, NUDT16L1,
NUDT17, NUDT22, NUDT4, NUDT4B, NUDT7, NUDT8, NUF2, NUMA1, NUMB, NUP107, NUP133, NUP160, NUP37, NUP58, NUP88, NUP93, NUP98, NUSAP1, NUTF2, NVL, NXF1, NXN, OAS3, OAZ2, OBI1,
OCA2, ODF2L, OGA, OGDHL, OGFOD2, OIP5, OLFML2B, OPN3, OPTN, OR2L13, ORAI1, ORC1, ORC6, ORMDL2, OSBP, OSBPL8, OSBPL9, OSGEP, OTUB2, OTUD3, OTUD7B, OVCA2, OXA1L, P2RX4, P3H1,
PA2G4, PAAF1, PABPC3, PABPC4, PABPN1, PACS1, PACS2, PAFAH1B1, PAFAH1B2, PAK6, PALB2, PALMD, PALS1, PAN2, PANK1, PANK4, PANX1, PAPOLA, PAQR4, PARD6A, PARK7, PARN, PARP1, PARP16, PARP2,
PARP4, PARP6, PARS2, PATL1, PAWR, PAX6, PBLD, PC, PCBP2, PCCA, PCGF5, PCGF6, PCID2, PCK2, PCLAF, PCNX1, PCNX2, PCOTH, PCP4L1, PCSK7, PDCD7, PDE1B, PDE4DIP, PDE8A, PDF,
PDHX, PDIA3, PDIK1L, PDLIM1, PDS5B, PDSS1, PDXDC1, PDZD7, PDZD8, PEBP1, PELP1, PER1, PEX10, PEX19, PFAS, PFDN2, PFKFB3, PFKP, PFN1, PGAM1, PGAM5, PGAP6, PGBD2, PGD, PGM1,
PGM2L1, PGP, PHETA1, PHF12, PHF13, PHF21A, PHF23, PHKB, PHKG2, PHLDA1, PHLDA2, PHLDA3, PHRF1, PHTF1, PHYH, PI4K2A, PIAS1, PIAS3, PIDD1, PIF1, PIGC, PIGH, PIGK, PIGL, PIGV,
PIH1D2, PIK3AP1, PIK3CD, PIK3R3, PIMREG, PINK1, PIP4K2C, PIP4P1, PIP5K1A, PITRM1, PKM, PKMYT1, PKN2, PLA2G15, PLAU, PLCB3, PLCG2, PLD2, PLEKHA1, PLEKHA8P1, PLEKHH1, PLEKHO1, PLK1, PLK3, PLLP,
PLOD1, PLPP3, PLSCR3, PLXNA2, PLXNC1, PMEL, PMF1, PMVK, PNMA1, PNN, PNRC2, POC1B, POFUT4, POGK, POGLUT2, POGZ, POLA2, POLD3, POLDIP2, POLE, POLE2, POLG, POLR1D, POLR2A, POLR2C,
POLR2L, POLR3C, POLR3E, POLR3K, POMP, POMT2, POU2AF1, POU2F1, POU2F3, POU3F1, POU4F1, POU6F1, PPA1, PPCDC, PPCS, PPFIA1, PPFIBP2, PPIB, PPIF, PPIH, PPM1A, PPM1H, PPME1, PPP1CA, PPP1R12A,
PPP1R12B, PPP1R8, PPP2R1B, PPP2R5A, PPP2R5E, PPP3CB, PPP4R3A, PPP6R3, PPRC1, PPT1, PPTC7, PRC1, PRCP, PRDM10, PRDM16, PRDM2, PRDM4, PRDX1, PRDX5, PRDX6, PRH1, PRIM1, PRKAB1, PRKAB2, PRKACB,
PRKAG1, PRKCH, PRKCZ, PRKD1, PRM3, PRMT3, PRMT6, PRMT7, PROCA1, PRPF19, PRPF38A, PRPF38B, PRPF39, PRPF40B, PRPF8, PRR14, PRR4, PRRG4, PRUNE1, PSD, PSEN2, PSMA1, PSMA3, PSMA5, PSMB2,
PSMC3, PSMD13, PSMD7, PSMD9, PSME2, PSME3IP1, PSPC1, PSTK, PTBP2, PTDSS2, PTEN, PTER, PTGER2, PTGER3, PTGES3, PTGS2, PTHLH, PTMS, PTP4A2, PTPMT1, PTPN11, PTPN6, PTPN9, PTPRU, PTS,
PUM1, PUS1, PUS7L, PUSL1, PXMP2, PYCARD, PYCR2, PYGL, PYGO2, QSER1, RAB11A, RAB11FIP2, RAB11FIP3, RAB1B, RAB27A, RAB34, RAB35, RAB3GAP2, RAB3IP, RAB40C, RAB4A, RAB6A, RABEP2, RABGGTA, RABIF,
RACGAP1, RAD51, RAD51AP1, RAD52, RAD54L, RAD9A, RAD9B, RAI1, RAN, RANBP10, RANGRF, RAP1B, RAP2A, RASA3, RASD1, RASGRP1, RASL11A, RASSF3, RASSF4, RASSF5, RASSF7, RASSF8, RAVER2, RB1, RBBP4,
RBBP5, RBBP6, RBL2, RBM14, RBM15, RBM17, RBM26, RBM34, RBM4, RBM4B, RBM7, RCBTB1, RCBTB2, RCC1, RCC2, RCCD1, RCE1, RCN2, RCOR3, RDX, REC8, RECQL, REEP3, RELA, RELT,
RER1, RERE, RERG, RFC3, RFC5, RFWD3, RFXAP, RGL1, RGS10, RGS6, RHEBL1, RHOF, RHOG, RHOT2, RHOU, RHOV, RIC8A, RIMKLA, RIMKLB, RLF, RMDN3, RMST, RNASE4, RNASEH2B, RNASEH2C,
RNF10, RNF111, RNF115, RNF121, RNF141, RNF151, RNF166, RNF167, RNF169, RNF187, RNF19B, RNF2, RNF214, RNF26, RNF31, RNF34, RNF40, RNFT2, RNH1, RNPEP, RNPS1, RNU11, RO60, ROGDI, RORA,
RPA1, RPA2, RPAIN, RPAP2, RPAP3, RPL13, RPL21, RPL23A, RPL26, RPL27A, RPL36AL, RPL4, RPLP0, RPLP1, RPLP2, RPP25, RPP30, RPP38, RPPH1, RPRD2, RPS13, RPS15A, RPS2, RPS25, RPS6KA1,
RPS6KA4, RPS6KA5, RPS6KB2, RPS6KC1, RPS8, RPUSD1, RRAGC, RRM1, RRN3, RRP8, RSBN1, RSF1, RSL1D1, RSPRY1, RSRC2, RSU1, RTF1, RTKN2, RTN3, RUFY2, RUNX3, RUSC1, RWDD3, RXYLT1, RYR2,
S100A11, S100A13, S1PR1, SAAL1, SAC3D1, SACK1G, SAMD11, SAMD13, SAMD4A, SAMD8, SARNP, SART1, SART3, SASS6, SAV1, SAXO6, SBF2, SBK1, SC5D, SCAF11, SCAMP5, SCARNA13, SCARNA2, SCCPDH, SCMH1,
SCN8A, SCO1, SCYL2, SCYL3, SDF4, SDS, SEC11A, SEC61A2, SELENOS, SEMA4B, SEMA7A, SENP1, SENP3, SENP8, SEPHS1, SEPHS2, SERBP1, SESN3, SETD1A, SETD1B, SETD3, SETD6, SETDB2, SEZ6L2, SF1,
SF3A3, SF3B2, SF3B3, SF3B4, SFN, SFPQ, SFSWAP, SFT2D2, SFXN2, SFXN3, SFXN4, SGF29, SGMS1, SGPP1, SGSM2, SH2B3, SH2D4B, SH3BGRL3, SH3GLB1, SHC1, SHCBP1, SHLD2, SHMT1, SHMT2, SHOC2,
SHPK, SIAE, SIAH1, SIGIRR, SIK2, SIK3, SINHCAF, SIPA1, SIRT1, SIRT3, SIVA1, SKI, SLAIN1, SLC11A2, SLC12A4, SLC12A6, SLC15A3, SLC15A4, SLC16A1, SLC16A13, SLC24A4, SLC25A11, SLC25A15, SLC25A16, SLC25A24,
SLC25A28, SLC25A29, SLC25A3, SLC25A33, SLC25A35, SLC26A10P, SLC27A3, SLC2A13, SLC2A4, SLC30A1, SLC35A3, SLC35D1, SLC35E3, SLC35G1, SLC36A4, SLC37A2, SLC38A1, SLC38A2, SLC38A6, SLC39A1, SLC39A13, SLC39A9, SLC3A2, SLC43A1, SLC43A2,
SLC43A3, SLC45A3, SLC46A1, SLC46A3, SLC48A1, SLC50A1, SLC66A1, SLC6A5, SLC71A1, SLC7A1, SLC7A5, SLC7A5P2, SLC7A6, SLC7A6OS, SLC7A8, SLC8A3, SLC9A1, SLC9A5, SLC9D1, SLF2, SLK, SLTM, SLX4, SMAD6, SMARCC2,
SMC3, SMCR8, SMG5, SMG6, SMG7, SMYD4, SNAI3-AS1, SNAP23, SNAP47, SNAPIN, SNHG1, SNHG10, SNHG12, SNHG9, SNIP1, SNORA14B, SNORA16A, SNORA3A, SNORA44, SNORA52, SNORA64, SNORA78, SNORD127, SNORD18A, SNORD25,
SNORD26, SNORD27, SNORD28, SNORD42B, SNORD46, SNORD49A, SNORD49B, SNORD55, SNORD59A, SNORD60, SNORD68, SNORD9, SNRNP25, SNRNP40, SNRPA1, SNRPF, SNTB2, SNW1, SNX1, SNX19, SNX22, SNX27, SNX6, SOAT1, SOCS1,
SOCS2, SOCS4, SORL1, SORT1, SOX13, SP1, SPA17, SPAG5, SPAG7, SPATA1, SPATA2L, SPATS2, SPECC1, SPEN, SPG11, SPG21, SPG7, SPNS1, SPRED1, SPRYD3, SPRYD4, SPSB3, SQOR, SRCAP, SRGAP1,
SRM, SRP54, SRPRA, SRR, SRRM1, SRRM2, SRSF10, SRSF11, SRSF4, SRSF5, SRSF8, SRSF9, SSBP3, SSH1, SSH3, SSRP1, SSU72, SSX2IP, ST3GAL3, ST3GAL4, ST7L, ST8SIA6, STAM, STAMBPL1, STARD10,
STIL, STIM1, STK24, STK32C, STK33, STMN1, STOML1, STRIP1, STT3A, STUB1, STX4, STX6, STYX, SUCLA2, SUDS3, SUFU, SULT1A1, SUPT16H, SUSD6, SUV39H2, SVBP, SYDE2, SYNE2, SYNM, SYT11,
SYT15, SYT7, SYVN1, TACSTD2, TADA1, TAF10, TAF12, TAF1A, TAF3, TAF5, TAF5L, TAGLN2, TALDO1, TAOK2, TAOK3, TARBP1, TARBP2, TARS3, TAS1R1, TAS2R13, TATDN3, TAX1BP3, TBC1D10B, TBC1D12, TBC1D15,
TBC1D2B, TBC1D4, TBCEL, TBK1, TBL3, TBX6, TC2N, TCF12, TCF25, TCP11L1, TCTN1, TCTN2, TDG, TDP1, TDRD1, TDRD3, TDRKH, TECPR2, TELO2, TENT4B, TENT5B, TENT5C, TERF2, TERF2IP, TESK2,
TET1, TEX9, TFAM, TFAP4, TFB2M, TFDP1, TGDS, TGFB3, TGFBR3, THAP10, THAP11, THAP12, THEM4, THNSL1, THOC6, THRAP3, THSD1P1, THYN1, TIAL1, TIGD3, TIMELESS, TIMM22, TINF2, TIPIN, TIPRL,
TIRAP, TKFC, TLCD1, TLCD3A, TLCD4, TLCD5, TLL2, TLNRD1, TM2D3, TM6SF1, TM7SF2, TM7SF3, TM9SF1, TM9SF2, TM9SF3, TMBIM4, TMBIM6, TMCC2, TMCC3, TMED10, TMED2, TMED3, TMED5, TMED8, TMEM102,
TMEM106C, TMEM107, TMEM109, TMEM11, TMEM116, TMEM117, TMEM120B, TMEM121, TMEM126B, TMEM134, TMEM135, TMEM138, TMEM170A, TMEM179B, TMEM200B, TMEM201, TMEM208, TMEM219, TMEM220, TMEM222, TMEM25, TMEM39B, TMEM41B, TMEM51, TMEM53,
TMEM54, TMEM59, TMEM63A, TMEM79, TMEM80, TMEM9, TMEM97, TMEM9B, TMOD3, TMPO, TMTC3, TNFRSF12A, TNFRSF14, TNFRSF18, TNFRSF19, TNFRSF1B, TNFRSF8, TNFSF11, TNKS2, TOE1, TOLLIP, TOMM20, TOP3A, TOR1AIP1, TOR3A,
TP53, TP53BP1, TP53BP2, TP73, TPCN1, TPCN2, TPI1, TPM1, TPM3, TPP2, TPR, TPRG1L, TPT1, TRADD, TRAF3, TRAF4, TRAF6, TRAF7, TRAPPC1, TRAPPC2L, TRAPPC3, TRAPPC4, TRAPPC6B, TRDMT1, TRIAP1,
TRIM11, TRIM13, TRIM33, TRIM44, TRIM45, TRIM46, TRIM9, TRIP11, TRIP4, TRMT112, TRMT13, TRMT5, TRNAU1AP, TROAP, TRPM7, TRPT1, TRUB1, TSC2, TSC22D1, TSEN15, TSG101, TSKU, TSLIG1, TSLIG3B, TSNAX,
TSNAXIP1, TSPAN14, TSPAN15, TSPAN3, TSPAN4, TSR1, TSSC4, TSSK3, TSTD1, TTC12, TTC13, TTC17, TTC19, TTC22, TTC4, TTC9C, TTF2, TTLL10, TTLL5, TTLL7, TUBA1B, TUBA1C, TUBGCP2, TUBGCP3, TUBGCP4,
TUBGCP5, TUFM, TULP3, TWF1, TXLNA, TXNDC11, TXNDC16, TXNDC17, TXNL4B, TYSND1, UACA, UAP1, UBAC2, UBALD1, UBB, UBE2D1, UBE2G1, UBE2I, UBE2J2, UBE2N, UBE2Q2, UBE2Q2P1, UBE2T, UBE3A, UBE4B,
UBFD1, UBL3, UBL7, UBN1, UBQLN4, UBR4, UBR7, UBTD1, UBXN11, UCHL3, UCHL5, UCK2, UCP2, UEVLD, UGGT2, ULK1, ULK2, ULK3, UNC45A, UNC79, UNC93B1, UNG, UNKL, UPF3A, UQCRH,
URB2, UROD, USF1, USP1, USP10, USP12, USP15, USP2, USP21, USP22, USP24, USP28, USP3, USP31, USP33, USP48, USP5, USPL1, UTP20, UTP4, UVRAG, VAMP1, VAMP4, VANGL1, VASH1,
VASH2, VAT1L, VAV3, VCL, VDAC2, VDR, VEZT, VIM, VKORC1, VMA12, VPS11, VPS13D, VPS26A, VPS26B, VPS29, VPS33A, VPS35, VPS36, VPS37B, VPS37C, VPS45, VPS4A, VRK1, VTI1A, VTI1B,
WAC, WAPL, WASHC4, WBP11, WBP4, WDFY2, WDHD1, WDR24, WDR37, WDR47, WDR59, WDR74, WDR76, WDR89, WDR90, WDTC1, WEE1, WHAMM, WIF1, WNK1, WNT1, WNT10B, WNT11, WRAP53, WRAP73,
WSB1, WWOX, WWP2, XKR8, XPNPEP1, XPO4, XPOT, XRCC3, YAF2, YAP1, YARS2, YBX2, YBX3, YEATS4, YIF1A, YLPM1, YME1L1, YPEL3, YRDC, YTHDF2, YWHAE, YY1, YY1AP1, ZBTB1, ZBTB17,
ZBTB25, ZBTB4, ZBTB41, ZBTB42, ZBTB44, ZBTB8A, ZC2HC1C, ZC3H12A, ZC3H12C, ZC3H14, ZC3H18, ZCCHC17, ZCCHC8, ZDHHC1, ZDHHC13, ZDHHC16, ZDHHC17, ZDHHC18, ZDHHC24, ZDHHC5, ZDHHC6, ZDHHC7, ZEB1, ZFAND4, ZFAND6,
ZFHX3, ZFP1, ZFP3, ZFP36L1, ZFP69, ZFP69B, ZFP90, ZFP91, ZFP91-CNTF, ZFPL1, ZFYVE19, ZFYVE21, ZFYVE27, ZKSCAN2, ZMYM1, ZMYM2, ZMYM4, ZMYM5, ZMYND11, ZMYND12, ZNF10, ZNF140, ZNF143, ZNF174, ZNF18,
ZNF195, ZNF200, ZNF202, ZNF214, ZNF215, ZNF219, ZNF22, ZNF23, ZNF239, ZNF248, ZNF25, ZNF26, ZNF263, ZNF267, ZNF268, ZNF276, ZNF287, ZNF32, ZNF326, ZNF33A, ZNF384, ZNF410, ZNF436, ZNF500, ZNF511,
ZNF518A, ZNF593, ZNF594, ZNF598, ZNF605, ZNF624, ZNF644, ZNF646, ZNF664, ZNF668, ZNF669, ZNF670, ZNF672, ZNF678, ZNF684, ZNF687, ZNF688, ZNF689, ZNF691, ZNF692, ZNF695, ZNF697, ZNF710, ZNF747, ZNF75A,
ZNF764, ZNF768, ZNF770, ZNF785, ZNF821, ZNF839, ZNF84, ZNHIT2, ZNRF1, ZSCAN2, ZSCAN29, ZSCAN32, ZSWIM7, ZSWIM8, ZW10, ZWILCH, ZWINT, ZZZ3

Experiment (factor, PMID, method, cell type, species): E2F4 21247883 CHIPSEQ LYMPHOBLASTOID HUMAN
